CTCF HL-60 hg19
Homo sapiens, Enrichr library ENCODE TF ChIP-seq 2015

Set type: target genes near binding peaks of a transcription factor in ChIP experiments
Resource: http://genome.ucsc.edu/ENCODE/downloads.html

Genes (2000):
A1BG, AAAS, AADAT, AANAT, AARS2, ABCA15P, ABCA17P, ABCA2, ABCA3, ABCB8, ABCC10, ABCD2, ABCD4, ABCE1, ABHD3, ABHD5, ABI1, ABLIM3, ABR, ACBD6, ACCS, ACKR3, ACOT11, ACOT13, ACOX1,
ACP2, ACTL10, ACTL8, ADAMTS17, ADAMTS7, ADAMTSL5, ADAP1, ADCK5, ADCY1, ADD2, ADGRG3, ADORA2B, ADPRM, ADPRS, ADRM1, ADSS2, AFF1, AFF3, AGAP2, AGBL3, AGFG1, AGO1, AHCYL1, AKAP8L, AKR1B1,
ALAD, ALAS1, ALCAM, ALDH5A1, ALG10, ALG10B, ALG13, ALG3, ALG5, ALKBH2, ALKBH4, ALOXE3, ALPL, AMDHD1, AMFR, ANAPC2, ANKRD10, ANKRD13D, ANKRD18A, ANKRD18DP, ANKRD2, ANKRD20A2P, ANKRD20A3P, ANKRD31, ANKRD39,
ANKRD46, ANKRD52, ANKRD6, ANKRD63, ANKS6, ANP32B, ANTXR1, ANXA2P2, ANXA2R, ANXA7, AP2A2, AP3M2, AP4B1, AP4E1, AP5B1, AP5S1, APBA3, APBB2, API5, APOL2, APOO, AQP3, AQR, ARAP2, ARF4,
ARHGAP22, ARHGAP42, ARHGEF16, ARIH2, ARK2N, ARL2, ARL2-SNX15, ARL2BP, ARL4A, ARL8B, ARMC10, ARMC5, ARPC3, ARPP19, ARV1, ASB6, ASB8, ASF1A, ASF1B, ASNS, ASNSD1, ASXL2, ATAD2B, ATF7IP, ATG16L1,
ATG16L2, ATM, ATMIN, ATN1, ATP5ME, ATP5MJ, ATP5MK, ATP6V0D1, ATP6V1D, ATP6V1G2, ATP7A, ATP8B3, ATXN3, ATXN7L1, AURKAIP1, AXIN1, AZI2, B3GALNT2, B3GALT4, B3GLCT, B4GALNT1, B4GALT3, BACC1, BACE2, BAG1,
BAK1, BARX2, BATF2, BAX, BAZ2A, BBS12, BBS5, BCAS4, BCL2L1, BCL7C, BCO2, BCRP2, BDH2, BECN1, BEND3, BICDL3P, BICRA, BIK, BIRC2, BLOC1S4, BMF, BMP1, BNIP1, BOD1L1, BOLA3,
BOLA3-DT, BOLL, BPGM, BPTF, BRWD3, BTBD17, BTBD18, BTBD8, BTC, BTD, BYSL, C15orf40, C1GALT1, C1orf115, C1orf220, C1orf52, C1QBP, C1QL4, C1R, C1RL, C20orf96, C2CD3, C2CD4A, C2CD5, C3orf80,
C5orf22, C6orf147, C6orf89, C7orf57, CAB39, CAB39L, CACNG7, CAD, CADM1, CAGE1, CALB2, CALHM5, CAMLG, CAMTA2, CAND1, CAPN1, CARM1, CARNMT1, CASP10, CASP3, CASP7, CATIP, CATSPER4, CATSPERD, CATSPERG,
CBLL1, CBLN2, CBR4, CCBE1, CCDC127, CCDC142, CCDC144BP, CCDC144CP, CCDC149, CCDC163, CCDC175, CCDC59, CCDC6, CCDC63, CCDC7, CCDC83, CCDC87, CCDC88A, CCDC90B, CCND1, CCNL2, CCPG1, CCR1, CCZ1, CCZ1B,
CD14, CD274, CD80, CD8A, CDC37L1, CDC42BPG, CDC42SE1, CDC73, CDCA7L, CDCA8, CDK17, CDK5RAP3, CDPF1, CDS2, CEBPA, CEBPB, CELF1, CELF5, CEMIP, CEMIP2, CENPB, CENPS, CENPS-CORT, CEP104, CEP120,
CEP135, CEP57L1, CEP85, CERCAM, CES3, CETN4P, CFAP251, CFAP299, CFAP418, CFAP58, CFAP68, CGB1, CGRRF1, CHAC2, CHD1L, CHD9, CHMP5, CHRNA7, CHST11, CIAO3, CIB2, CILK1, CIMIP2C, CIRSR, CISD3,
CISH, CLCF1, CLDN1, CLEC5A, CLGN, CLIC4, CLPB, CLTB, CLU, CLUL1, CMPK1, CMTM4, CNEP1R1, CNIH1, CNNM3, CNNM4, CNPY1, COA5, COCH, COG2, COG3, COG8, COIL, COL6A4P1, COL8A2,
COMMD2, COMMD8, COMTD1, COPS8, COQ10A, COQ10B, COQ2, CORO1C, COX15, COX7B, COXFA4L3, CPE, CPEB3, CPLANE1, CPNE4, CPS1-IT1, CPSF1, CPXM1, CRACDL, CRACR2A, CRBN, CREB3L4, CREG2, CREM, CRIPT,
CRKL, CRLF3, CRYBB2P1, CSDE1, CSF2RB, CSPP1, CT45A1, CT62, CTDSPL2, CTNNA2, CTPS1, CTR9, CUL5, CXCL2, CXCL3, CXCR1, CXorf58, CYB561D1, CYB5R4, CYBRD1, CYP1B1, CYP4V2, CYREN, CYRIB, DAB2,
DAGLA, DAPK2, DAPK3, DBIL5P, DCAF17, DCLRE1B, DCTN1, DCTPP1, DCXR, DDIAS, DDOST, DDX18, DDX20, DDX46, DDX47, DECR1, DECR2, DEF6, DEF8, DEFB123, DEK, DENND4B, DENND6B, DENR, DET1,
DFFB, DGAT1, DGKA, DHRS13, DHRS7, DHX34, DHX8, DIAPH1, DIAPH2, DIP2B, DIRC3, DMAC2, DNAJC11, DNAJC16, DNLZ, DNM1, DNMBP, DNMT3A, DNPH1, DOC2GP, DOCK8, DOK3, DOP1A, DPH7, DPP8,
DPP9, DPY19L1, DRC2, DROSHA, DTD1, DTWD2, DUSP10, DUSP11, DUSP12, DYNC1LI2, DYNC2H1, DYNC2I1, DYNLL1, DYNLT5, E2F1, E2F2, EAF1, EARS2, ECE2, ECHDC2, ECI1, EDAR, EDN1, EDN2, EEF2K,
EFCAB13, EFHD1, EHD1, EHD2, EHD3, EHD4, EI24, EID2, EID2B, EIF1B, EIF2B4, EIF2B5, EIF2D, EIF2S1, EIF3F, EIF3G, EIF4E2, EIF4EBP3, EIF5B, ELAPOR2, ELL3, ELMO1, ELMOD2, ELOVL2, ELOVL3,
ELP1, ELP6, EMC9, EME2, EML3, ENDOG, ENOSF1, ENOX1, EOGT, EOLA2, EOMES, EP300, EP400, EPB41L4A-AS1, EPCIP-AS1, EPDR1, EPHA1, EPHB1, EPM2A, EPRS1, ERBB2, ERICH5, ERLIN2, ERMN, ERMP1,
ERP29, ESS2, ETFDH, ETS2, EXD1, EXD3, EXOG, EXOSC6, EXT2, EXTL3, F3, F5, FABP5, FADS1, FAF2, FAM131C, FAM133B, FAM162A, FAM171A2, FAM193B, FAM199X, FAM220A, FAM221A, FAM222A, FAM225A,
FAM225B, FAM234A, FAM241B, FAM32A, FAM3C, FAM47E, FAM47E-STBD1, FAM50B, FAM66B, FAM66C, FAM66D, FAM76A, FAM89B, FAM8A1, FANCI, FASN, FBXL13, FBXL8, FBXL9P, FBXO34, FBXO4, FBXO42, FBXO43, FBXO46, FBXO6,
FBXW5, FCHO2, FDX1, FDXACB1, FGD6, FGF8, FGF9, FGFBP2, FGFR4, FHIP2A, FIBCD1, FIBP, FITM2, FKBP3, FLJ25363, FLJ33065, FLJ40852, FLJ44511, FLJ45983, FLNB, FLRT3, FLT3LG, FNTB, FOXA3, FOXB1,
FRA10AC1, FRG1, FRS3, FSCN1, FSD1L, FSD2, FTCDNL1, FTO, FTSJ3, FUCA1, FXN, FXR1, FXYD7, FYTTD1, GAA, GALK2, GALNT14, GALNT4, GAMT, GAPVD1, GATA6, GATAD1, GATB, GBA1, GBX1,
GCHFR, GCLM, GDE1, GDF15, GDF6, GDPD1, GDPD2, GEMIN4, GFER, GFM1, GGACT, GGNBP1, GGT7, GHITM, GINS4, GJC3, GLB1L3, GLIPR1L1, GLIPR1L2, GLMN, GLTP, GMFB, GMPS, GNAS, GNPTAB,
GON7, GOSR1, GOT2, GPAT4, GPATCH2, GPBAR1, GPCPD1, GPER1, GPR156, GPR160, GPR3, GPRC5A, GPX8, GRAMD1C, GREB1L, GRIK4, GRIN3B, GRK2, GRPR, GSS, GSTA4, GSTP1, GTPBP10, GTSE1, GTSE1-DT,
GUCY2EP, GULP1, GUSBP1, GUSBP4, GYS1, H2AC25, H3C11, H4C3, H6PD, HACL1, HADHA, HADHB, HAPLN2, HAUS6, HAUS7, HAX1, HBEGF, HCG11, HCG25, HCN3, HDAC2, HDDC3, HEBP2, HECTD2, HECW2,
HELQ, HERC5, HERC6, HIBCH, HIC1, HIF1A, HIF1AN, HINT1, HINT3, HLCS, HM13, HMGB3P1, HMGCR, HMGN2, HNRNPUL1, HOOK2, HOXA5, HOXB5, HOXC10, HPCA, HPCAL1, HPD, HROB, HS1BP3, HS3ST1,
HSBP1L1, HSD17B11, HSD17B6, HSD3B7, HSD52, HSF2, HSPA2, HSPA4L, HSPH1, HTR1E, HTR7, HYAL3, HYCC1, HYCC2, IARS1, IBA57, IER2, IER3, IFFO1, IFI27L2, IFI35, IFI6, IFIH1, IFITM2, IFT38,
IFT46, IGBP1, IL10RA, IL12A, IL1RAP, IL6R, ILF2, IMP4, INKA2, INO80D, INPP5D, INPP5E, INSYN2B, INTS1, INTS14, IPO13, IPO9, IQGAP2, IRAG1-AS1, IRAK2, IRAK4, IRF9, ISG20, ITGA10, ITGB3,
ITM2B, ITM2C, ITPK1, IVNS1ABP, IZUMO4, JADE1, JAK2, JUP, KANK1, KAT2B, KAT5, KATNBL1, KCNH1, KCNH4, KCNIP2, KCNJ11, KCNJ5-AS1, KCNJ6, KCNK5, KCNT1, KCTD12, KCTD18, KCTD19, KCTD6, KCTD8,
KDELR1, KDM1A, KDM3B, KHDC1, KHK, KIAA0040, KIAA1143, KIAA1328, KIF15, KIF20B, KIF21A, KIF22, KIF27, KIFAP3, KIFBP, KITLG, KIZ, KLHL27, KLHL6, KNL1, KRI1, KRT20, KRTCAP2, L2HGDH, LAMA3,
LAMC1, LAMC3, LAMTOR1, LAMTOR5, LBX2, LCN10, LCN8, LEO1, LHPP, LIMK2, LIN7B, LIN7C, LIN9, LINC00240, LINC00254, LINC00466, LINC00482, LINC00574, LINC01465, LINC02716, LIX1, LMBR1L, LMBRD1, LMNB2, LMO1,
LMTK2, LOC100125556, LOC100128164, LOC100130581, LOC100130890, LOC100130950, LOC100130987, LOC100131060, LOC100132273, LOC100132352, LOC100268168, LOC100272228, LOC100287042, LOC100287616, LOC100287944, LOC100288069, LOC100288181, LOC100289561, LOC100293516, LOC100499194, LOC100499227, LOC100505478, LOC100505549, LOC100505658, LOC100505676,
LOC100505795, LOC100505826, LOC100506385, LOC100506474, LOC100506649, LOC100506746, LOC100506776, LOC100506866, LOC100507246, LOC100507373, LOC100616668, LOC100630918, LOC100630923, LOC100652846, LOC145783, LOC147804, LOC148413, LOC150776, LOC152217, LOC154092, LOC158572, LOC254100, LOC255512, LOC283104, LOC283194,
LOC284801, LOC285375, LOC285626, LOC285954, LOC286190, LOC286467, LOC388796, LOC389247, LOC389634, LOC400752, LOC401588, LOC440117, LOC440356, LOC440900, LOC63930, LOC643723, LOC644246, LOC648691, LOC727710, LOC728066, LOC728084, LOC730091, LOC730102, LOC730668, LPAR1,
LPGAT1, LRIF1, LRRC20, LRRC36, LRRC42, LRRC4C, LRRC58, LRRC59, LRRC71, LRRTM3, LRWD1, LSM11, LSM4, LSMEM1, LTK, LUC7L2, LXN, LY6K, LYPLAL1, LYRM9, LZIC, MACC1, MACROH2A2, MAFG-AS1, MAGEB2,
MALL, MAML2, MAN2A2, MANSC1, MAP2, MAP2K1, MAP2K7, MAP3K10, MAP3K20, MAP3K5, MAP3K6, MAP4K4, MAP4K5, MAP6D1, MAP7, MAPK14, MAPK1IP1L, MAPK8IP3, MAPKBP1, MAPT, MARCHF2, MARCHF3, MARCHF5, MARCHF7, MARS1,
MARS2, MAST1, MAT2A, MAT2B, MB, MBD1, MCM10, MDC1, MDM2, MDP1, MEAF6, MECR, MED12L, MED17, MED20, MED23, MED4, MEGF8, MELTF, MELTF-AS1, MEST, MET, METAP1, METAP1D, METTL25,
METTL2A, METTL2B, METTL5, METTL6, MGAT2, MGC16275, MGC72080, MICAL1, MICAL3, MIEN1, MIF, MIF4GD, MINDY2, MIPEP, MIR100HG, MIR1281, MIR130A, MIR1322, MIR143, MIR152, MIR1915, MIR197, MIR22, MIR2277, MIR23A,
MIR3185, MIR3189, MIR3648-1, MIR3687, MIR3939, MIR4323, MIR449C, MIR4645, MIR4686, MIR4729, MIR4777, MIR663A, MIS18BP1, MISO1, MIXL1, MKNK2, MKS1, MLEC, MLF2, MLLT11, MLNR, MMAA, MMACHC, MMP10, MND1,
MOB1A, MOB3A, MOB3B, MOGS, MORF4L2, MPPED2, MREG, MRFAP1L1, MRGPRF, MRPL11, MRPL17, MRPL34, MRPL38, MRPL39, MRPL53, MRPS12, MRPS2, MRPS30, MRPS33, MS4A15, MT1DP, MTDH, MTERF1, MTHFD1L, MTMR6,
MTMR9, MTRES1, MUS81, MYC, MYCBPAP, MYH7B, MYLIP, MYO18A, MYO1D, MYRF, MYSM1, MZT2A, MZT2B, N4BP2, N4BP2L2, NAA20, NAA80, NAAA, NABP2, NADK2, NAE1, NAPB, NAT10, NBN, NBPF10,
NCBP2, NCBP3, NCEH1, NCK1, NCKAP1, NCKIPSD, NCOA3, NCOA4, NDST3, NDUFA6, NDUFAB1, NDUFAF4, NDUFAF6, NDUFB10, NDUFB11, NDUFB3, NDUFB7, NDUFV1, NECAP2, NEDD4, NEDD4L, NEK5, NEURL3, NFKBIA, NFKBIL1,
NFS1, NFU1, NHLRC1, NIP7, NIPA1, NIPAL3, NIPSNAP2, NLE1, NLRX1, NMB, NME1, NME1-NME2, NMT2, NMUR1, NOB1, NOC3L, NOL11, NOL7, NOL9, NOM1, NOMO1, NOP10, NOTUM, NOXA1, NPY1R,
NR2C1, NR2F1-AS1, NR4A3, NR6A1, NRG2, NRP1, NRTN, NSG2, NSMCE4A, NT5C, NT5DC1, NTHL1, NTRK2, NUDCD2, NUDCD3, NUDT17, NUDT3, NUP43, NUS1, NXF1, NXPH3, OAF, OCIAD2, OCRL, ODAD1,
ODAD3, ODAD4, ODR4, OLFML2A, OMA1, OR2AE1, OR2L13, OS9, OSBPL7, OSGEPL1, OTUD3, OXR1, OXTR, P2RX4, P2RY2, P4HA1, P4HTM, PABIR1, PABPC4, PAFAH2, PAG1, PAGR1, PAIP1, PAIP2, PAK1,
PAK6, PALM3, PAN2, PANK2, PARK7, PARL, PARM1, PARP1, PARP3, PAXBP1, PBLD, PBXIP1, PCBP2, PCCB, PCDH15, PCDHA8, PCDHB10, PCDHB11, PCDHB17P, PCDHB18P, PCDHB5, PCDHB9, PCDHGA10, PCDHGA11, PCDHGA12,
PCDHGA3, PCDHGA4, PCDHGA7, PCDHGA9, PCDHGB1, PCDHGB2, PCDHGB3, PCDHGB7, PCDHGC3, PCGF5, PCNA, PCNX1, PCP4, PDCD11, PDE4A, PDE5A, PDGFRL, PDLIM7, PDRG1, PDS5A, PDS5B, PDSS2, PDXK, PDZD9, PEX1,
PFDN4, PGAM1, PGAP3, PGBD2, PHAX, PHLDA1, PHTF2, PIERCE2, PIGC, PIGF, PIGH, PIGO, PIK3IP1, PIN1, PINK1, PIP5K1B, PIP5K1C, PIR, PKHD1, PKIG, PKN3, PKNOX2, PLCB2, PLCB3, PLEKHG2,
PLEKHJ1, PLGRKT, PLK2, PLOD3, PLPP3, PLPP6, PLPPR4, PLSCR3, PLXNB3, PM20D2, PMPCB, POFUT3, POLA2, POLH, POLM, POLR1F, POLR2C, POLR2D, POLR2H, POLR2J2, POLR2J3, POLR2J4, POLR3A, POLR3B, POLR3E,
POMK, PON3, POP1, POU2AF3, POU2F1, PPA2, PPARD, PPARG, PPFIBP1, PPIF, PPIH, PPIL3, PPIL4, PPIL6, PPM1F, PPME1, PPOX, PPP1CA, PPP1R14A, PPP1R3C, PPP1R42, PPP2CB, PPP4C, PPP4R3B, PPP6C,
PPT1, PRAME, PRDM1, PRDM4, PRDM5, PRDX3, PRDX5, PRELID1, PREP, PRIMPOL, PRKAA1, PRKAB1, PRKAB2, PRKAG1, PRKCG, PRKCH, PRMT2IP, PROC, PRPF18, PRPF40B, PRPF6, PRPH, PRR23B, PRRC2C, PRSS30P,
PRSS48, PRSS50, PSD3, PSMB4, PSMB7, PSMC3IP, PSMC4, PSMC5, PSMD11, PSMD3, PSMD4, PSMD6, PSMD8, PSMD9, PSME2, PSTPIP2, PTCD2, PTGER1, PTGS2, PTK2, PTP4A2, PTPN18, PTPRE, PTPRK, PTPRM,
PTPRU, PTX4, PUS7L, PXN, PXYLP1, PYGO2, QDPR, QRFP, QSER1, R3HCC1, RAB11A, RAB12, RAB14, RAB1A, RAB21, RAB24, RAB2B, RAB32, RAB3IP, RAB5IF, RAB6A, RAB8A, RABAC1, RABGGTA, RAD51D,
RAD52, RADIL, RAI1, RALGAPA1, RALGAPB, RAP1GAP2, RAPGEF3, RARS1, RASGEF1C, RAVER2, RBFA, RBM10, RBM15B, RBM17, RBM19, RBM24, RBM39, RBM45, RBM48, RBPJ, RBPJL, RCAN2, RCOR3, REEP5, RELT,
REPS1, RERG, RETREG3, REV1, REX1BD, REXO2, RFESD, RFFL, RFK, RGMB, RGS2, RGS6, RGS9, RHCG, RHEBL1, RHOC, RHOT1, RHOT2, RIDA, RIF1, RILPL1, RINT1, RIOK1, RMDN1, RMRP,
RNASE8, RND1, RND3, RNF141, RNF144A, RNF146, RNF150, RNF214, RNF215, RNF216, RNF216P1, RNF224, RNF39, RNF43, RNF7, RNLS, RNU4ATAC, ROM1, ROMO1, ROR1, ROR2, RP9, RP9P, RPAP2, RPGR,
RPGRIP1L, RPIA, RPL10A, RPL11, RPL15, RPL18A, RPL23AP82, RPL26, RPL26L1, RPL27, RPL36, RPL36A, RPL36A-HNRNPH2, RPL38, RPL5, RPLP0, RPP14, RPP40, RPRM, RPS15, RPS19, RPS20, RPS26, RPS3A, RPS4X,
RPS8, RPSA, RRAGA, RRP1, RRP9, RRS1, RSAD1, RSF1, RSL24D1, RTN4R, RUBCN, RUFY2, RUFY4, RWDD3, S1PR4, SAAL1, SACK1D, SACK1H, SAE1, SARAF, SAT1, SAXO5, SCAF11, SCAF8, SCAI,
SCAP, SCARA5, SCARNA2, SCN2A, SCN3A, SCNN1G, SCO1, SCO2, SCRN2, SCRN3, SDC1, SDHD, SEC14L1, SEC24B, SEC62, SECISBP2L, SELENOM, SELL, SELPLG, SEMA3G, SEMA5B, SEPTIN2, SERINC3, SERPINE1, SETD1A,
SETDB1, SETDB2, SF3A3, SFI1, SFN, SFR1, SGCZ, SGF29, SGPL1, SGTA, SH3BGRL3, SH3GL1, SH3GLB1, SH3RF1, SIDT1, SIK1, SIPA1, SIRT4, SIRT5, SLAIN2, SLC13A2, SLC14A2, SLC16A1, SLC16A14, SLC19A2,
SLC20A1, SLC24A3, SLC25A15, SLC25A19, SLC25A22, SLC25A37, SLC25A38, SLC25A44, SLC25A45, SLC25A48, SLC25A5-AS1, SLC25A51, SLC27A2, SLC29A3, SLC30A5, SLC30A9, SLC35B2, SLC35B4, SLC36A1, SLC37A4, SLC39A1, SLC43A1, SLC46A3, SLC48A1, SLC60A2,
SLC61A1, SLC6A6, SLC9A1, SLC9A4, SLC9A5, SLC9A8, SLCO4C1, SMARCC2, SMARCD1, SMCO4, SMCP, SMIM12, SMIM13, SMIM29, SMIM8, SMPD2, SMTNL2, SNAPC5, SNAR-G1, SNAR-I, SNHG11, SNHG20, SNHG7, SNORA17A, SNORA52,
SNORD111B, SNORD115-47, SNORD1C, SNORD32A, SNORD55, SNRK, SNRNP40, SNRPD1, SNRPE, SNX10, SNX11, SNX13, SNX16, SNX17, SNX18, SNX19, SOCS2, SOCS5, SOFU1, SORCS2, SORL1, SPAST, SPATA17, SPATA20, SPATS2,
SPECC1, SPECC1L, SPEF1, SPEF2, SPG11, SPIN1, SPOCD1, SPOCK1, SPRTN, SPRY4, SPRYD4, SPRYD7, SPTB, SRF, SRGAP3, SRP9, SRRM3, SRRT, SRSF10, SRSF3, SRSF4, SRSF8, SRSF9, SRXN1, SSBP1,
SSNA1, ST13, ST3GAL5, STAG1, STAG2, STAM2, STAMBPL1, STARD10, STAU2, STEAP1, STEAP1B, STIP1, STK4, STMP1, STOML1, STPG2, STX10, STXBP3, STYK1, SUFU, SUGCT, SUGT1, SUGT1P3, SULF2, SUPT3H,
SVIL, SVIP, SYCE3, SYCP2L, SYNM, SYNRG, SYS1, SYS1-DBNDD2, TAB1, TACR1, TADA1, TAF12, TAF1B, TAF1C, TAFA2, TALDO1, TAMM41, TBC1D20, TBC1D9B, TBL2, TBPL1, TBX1, TBX21, TBX3, TBX6,
TCAM1P, TCERG1, TCHP, TCN1, TCTN3, TDG, TDP2, TDRD7, TEDC1, TEF, TEN1, TEN1-CDK3, TEX261, TFAM, TGFA, TGFB1, TGFBR2, TGM2, THAP2, THAP3, THAP8, THEM6, THOC2, THOC5, THUMPD1,
TIGD1, TIMCC, TIMM8B, TIPARP, TIPARP-AS1, TIPRL, TLCD1, TLE3, TLL2, TLR1, TLR10, TLR6, TM2D3, TM7SF3, TMBIM1, TMBIM6, TMC5, TMC7, TMCO1, TMCO6, TMED3, TMED5, TMEM106C, TMEM116, TMEM131L,
TMEM134, TMEM143, TMEM150A, TMEM170A, TMEM179B, TMEM18, TMEM192, TMEM201, TMEM208, TMEM219, TMEM221, TMEM223, TMEM230, TMEM232, TMEM238, TMEM242, TMEM255B, TMEM272, TMEM41B, TMEM44, TMEM63A, TMEM65, TMF1, TMOD4, TMT1B,
TMX4, TNFAIP3, TNFRSF10A, TNFRSF10A-DT, TNFRSF11A, TNFRSF21, TNR, TOLLIP, TOMM20L, TOMM22, TOMM40L, TOMM6, TOMM7, TONSL, TOR2A, TOR4A, TOX4, TP53BP1, TP53BP2, TP53I11, TPD52L1, TPGS2, TPH2, TPPP3, TPR,
TPRA1, TPST1, TPTE2P1, TPTE2P6, TRA2B, TRAF6, TRAIP, TRAM1, TRAPPC12, TRAPPC3, TRAPPC5, TRAPPC6A, TRAPPC8, TREX1, TRIM14, TRIM41, TRMO, TRPC2, TRPC4AP, TSC2, TSEN2, TSFM, TSLIG3C, TTC13, TTC31,
TTC33, TTC5, TTLL4, TTYH1, TUBBP5, TUBG1, TUBGCP4, TUBGCP5, TUFM, TUG1, TWSG1, TXNRD1, TYSND1, U2AF1, U2AF2, UBA6, UBA6-DT, UBASH3B, UBE2A, UBE2G1, UBE2L6, UBE2O, UBE2Q2P1, UBE3D, UBFD1,
UBQLN4, UBR2, UBR7, UBTD2, UBXN2B, UBXN4, ULK3, UNC50, UQCC2, UQCC5, UQCRC1, USH1G, USP15, USP2, USP4, USP47, USP51, UTP23, UTP25, UTP3, UTP6, VCF2, VDR, VEZT, VIRMA,
VPS13A, VPS13C, VPS13D, VPS18, VPS25, VPS35L, VPS36, VPS37D, VPS4A, VPS8, VSIR, VTA1, VTI1A, WDR19, WDR38, WDR41, WDR62, WDR70, WFDC10A, WIF1, WIPF2, WNK1, WRAP73, WRNIP1, WSCD2,
XKR8, XPNPEP3, XPO5, XPR1, XTBD1, XYLB, YDJC, YJU2, YKT6, YLPM1, YME1L1, YTHDF2, ZBBX, ZBTB11, ZBTB33, ZBTB39, ZBTB45, ZC3H10, ZC3H12C, ZC3H12D, ZC3H13, ZC3H7A, ZC3H7B, ZC4H2, ZCCHC17,
ZCCHC4, ZDHHC1, ZDHHC18, ZDHHC5, ZDHHC6, ZDHHC8BP, ZEB2, ZFC3H1, ZFP36L1, ZFP64, ZHX1-C8orf76, ZIK1, ZNF114, ZNF140, ZNF180, ZNF212, ZNF219, ZNF23, ZNF25, ZNF256, ZNF266, ZNF268, ZNF280B, ZNF280C, ZNF282,
ZNF3, ZNF337, ZNF34, ZNF341, ZNF354A, ZNF398, ZNF416, ZNF417, ZNF425, ZNF436-AS1, ZNF502, ZNF548, ZNF551, ZNF554, ZNF555, ZNF559, ZNF559-ZNF177, ZNF568, ZNF573, ZNF585A, ZNF585B, ZNF589, ZNF592, ZNF593, ZNF594,
ZNF607, ZNF611, ZNF620, ZNF627, ZNF638, ZNF674, ZNF691, ZNF697, ZNF70, ZNF702P, ZNF746, ZNF761, ZNF765, ZNF767P, ZNF772, ZNF783, ZNF786, ZNF829, ZNF843, ZNHIT1, ZNHIT2, ZNHIT6, ZNRD2, ZRANB2, ZSCAN12
